GO term: CTP metabolic process
Species: Candida albicans SC5314
Database: Gene Ontology annotations
Description: The chemical reactions and pathways involving CTP, cytidine triphosphate.
Identifier: GO:0046036
Synonyms: CTP metabolism
Parent terms: is a nucleoside triphosphate metabolic process; is a pyrimidine ribonucleoside triphosphate metabolic process; is a pyrimidine ribonucleotide metabolic process
Child terms with annotated genes: CTP biosynthetic process (2)
Aspect: biological process
Evidence codes: IBA biological aspect of ancestor

Genes annotated directly (1):
- CAALFM_C406230CA (apyrase): involved in, IBA

Further genes annotated to more specific terms (2):
YNK1, URA7
